GO term: negative regulation of neuron apoptotic process
Species: Rattus norvegicus
Database: Gene Ontology annotations
Description: Any process that stops, prevents, or reduces the frequency, rate or extent of cell death by apoptotic process in neurons.
Identifier: GO:0043524
Synonyms: down regulation of neuron apoptosis; down-regulation of neuron apoptosis; downregulation of neuron apoptosis; negative regulation of programmed cell death, neurons
Parent terms: is a negative regulation of apoptotic process; is a regulation of neuron apoptotic process
Regulates: negatively regulates neuron apoptotic process
Child terms with annotated genes: negative regulation of hippocampal neuron apoptotic process (4); negative regulation of oxidative stress-induced neuron intrinsic apoptotic signaling pathway (16); negative regulation of endoplasmic reticulum stress-induced neuron intrinsic apoptotic signaling pathway (2); negative regulation of motor neuron apoptotic process (6)
Aspect: biological process
Evidence codes: IBA biological aspect of ancestor; IDA direct assay; IEA electronic annotation; IGI genetic interaction; IMP mutant phenotype; ISO sequence orthology; ISS sequence or structural similarity

Genes annotated directly (91):
- Sod1 (superoxide dismutase 1): acts upstream of or within, ISO | involved in, ISS
- Atg7 (autophagy related 7): involved in, IMP PMID:23800795
- Tert (telomerase reverse transcriptase): involved in, IMP PMID:23968592
- Fyn (FYN proto-oncogene, Src family tyrosine kinase): involved in, IMP PMID:18469807
- Rasa1 (RAS p21 protein activator 1): involved in, ISS
- Snca (synuclein alpha): acts upstream of or within, ISO | involved in, IMP PMID:17635667
- Mef2c (myocyte enhancer factor 2C): involved in, IDA (occurs in CA1 field of hippocampus; part of response to ischemia) PMID:19103177; ISS; ISO
- Fmr1 (fragile X messenger ribonucleoprotein 1): involved in, IMP PMID:22817682
- Il10 (interleukin 10): involved in, IDA PMID:28753520
- Ngf (nerve growth factor): acts upstream of or within, ISO | involved in, IMP PMID:21541365; IMP PMID:29409115; IBA
- Gclm (glutamate cysteine ligase, modifier subunit): involved in, IMP PMID:16183645
- Fxn (frataxin): involved in, IMP PMID:24242291; IMP PMID:29223733
- Pdpk1 (3-phosphoinositide dependent protein kinase-1): involved in, IMP PMID:18971483
- Arrb1 (arrestin, beta 1): involved in, IMP PMID:26621121
- Pin1 (peptidylprolyl cis/trans isomerase, NIMA-interacting 1): involved in, IMP PMID:21443524
- Il6 (interleukin 6): involved in, IDA PMID:19061939
- Ntrk1 (neurotrophic receptor tyrosine kinase 1): acts upstream of or within, ISO | involved in, IMP PMID:19146958; IMP PMID:21541365; IEA; ISO
- Faim2 (Fas apoptotic inhibitory molecule 2): acts upstream of or within, ISO | involved in, IBA
- Ntf4 (neurotrophin 4): involved in, IBA
- Mir21 (microRNA 21): involved in, IMP PMID:20840605; IDA PMID:25484256; IMP PMID:31102912
- Adnp (activity-dependent neuroprotector homeobox): acts upstream of or within, ISO | involved in, IDA PMID:16938277
- Agap2 (ArfGAP with GTPase domain, ankyrin repeat and PH domain 2): acts upstream of or within, ISO | involved in, IMP PMID:14528310; IMP PMID:18469807; IBA
- Nr4a2 (nuclear receptor subfamily 4, group A, member 2): acts upstream of or within, ISO | involved in, IMP PMID:22294685
- Pou4f1 (POU class 4 homeobox 1): involved in, IMP PMID:11053412; ISO
- Mrtfa (myocardin related transcription factor A): involved in, IMP PMID:28230854
- Cntf (ciliary neurotrophic factor): involved in, IDA PMID:15574731; IDA PMID:2594085; IEA; IBA; 1 more
- Gdnf (glial cell derived neurotrophic factor): acts upstream of or within, ISO | involved in, IMP PMID:21311297; ISS; IEA; ISO
- Arrb2 (arrestin, beta 2): involved in, IMP PMID:26621121
- Crlf1 (cytokine receptor-like factor 1): involved in, IBA; IEA; ISO
- Mir132 (microRNA 132): acts upstream of, ISO
- Gdf5 (growth differentiation factor 5): involved in, IDA PMID:15906156
- Hspd1 (heat shock protein family D (Hsp60) member 1): involved in, IMP PMID:17150954
- Cntfr (ciliary neurotrophic factor receptor): acts upstream of or within, ISO | involved in, ISO
- Star (steroidogenic acute regulatory protein): involved in, IMP PMID:16579833
- Xiap (X-linked inhibitor of apoptosis): involved in, IDA PMID:16336964; IMP PMID:18485100
- Optn (optineurin): involved in, IMP PMID:22194658
- Prkn (parkin RBR E3 ubiquitin protein ligase): acts upstream of or within, IGI with Aimp2 PMID:20823226 | involved in, IMP PMID:28761318; ISS; IEA; ISO
- Nmnat1 (nicotinamide nucleotide adenylyltransferase 1): involved in, IMP PMID:27184051
- Esr1 (estrogen receptor 1): involved in, IDA PMID:15126114; IEA
- Grm7 (glutamate metabotropic receptor 7): involved in, IDA PMID:26621121
- Ntrk2 (neurotrophic receptor tyrosine kinase 2): involved in, IMP PMID:10985347
- H19 (H19 imprinted maternally expressed transcript): involved in, IMP PMID:31170091
- Nos1 (nitric oxide synthase 1): involved in, IMP PMID:14752097
- Jak2 (Janus kinase 2): involved in, IMP PMID:12244045; IMP PMID:23236988
- Ppargc1a (PPARG coactivator 1 alpha): acts upstream of or within, ISO | involved in, ISS
- Sirt1 (sirtuin 1): acts upstream of or within, ISO | involved in, IMP PMID:24755072; IMP (part of cellular response to amyloid-beta) PMID:29358553
- Ppt1 (palmitoyl-protein thioesterase 1): involved in, ISO; ISS PMID:8895569
- C5ar1 (complement C5a receptor 1): involved in, IDA PMID:15292245; IMP PMID:15292245
- Ntf3 (neurotrophin 3): acts upstream of or within, ISO | involved in, IBA
- Gclc (glutamate-cysteine ligase, catalytic subunit): involved in, IMP PMID:16183645
- Pcp4 (Purkinje cell protein 4): involved in, IDA PMID:11117479; IMP PMID:21671256
- Hmox1 (heme oxygenase 1): involved in, IMP PMID:19177228
- Adora2a (adenosine A2a receptor): involved in, IDA PMID:15211592
- Clu (clusterin): involved in, IGI with ComplexPortal:CPX-1120, ComplexPortal:CPX-1134, UniProtKB:P05067-PRO_0000000092, UniProtKB:P05067-PRO_0000000093 (occurs in intracellular anatomical structure; occurs in cerebral cortex) PMID:23164821
- Ptk2b (protein tyrosine kinase 2 beta): involved in, IMP (occurs in cerebellar granule cell) PMID:17188509
- Sigmar1 (sigma non-opioid intracellular receptor 1): involved in, IDA PMID:15046867
- Lrp1 (LDL receptor related protein 1): involved in, IMP PMID:17314289; IDA PMID:24086544
- Glp1r (glucagon-like peptide 1 receptor): involved in, IDA PMID:12925848
- Smarca4 (SWI/SNF related BAF chromatin remodeling complex subunit ATPase 4): involved in, IMP PMID:31101335; IMP PMID:32105681
- Hdac1 (histone deacetylase 1): involved in, IMP PMID:15769944
- Retreg1 (reticulophagy regulator 1): involved in, ISS; IBA; ISO
- Prdx3 (peroxiredoxin 3): involved in, IMP PMID:12887684
- Prkcg (protein kinase C, gamma): involved in, IMP PMID:15705736
- Btg2 (BTG anti-proliferation factor 2): involved in, IMP PMID:12360398
- Bdnf (brain-derived neurotrophic factor): acts upstream of or within, ISO | involved in, IBA
- Psen1 (presenilin 1): involved in, IMP PMID:11895366
- Mir494 (microRNA 494): involved in, IDA PMID:32308116
- Crhr1 (corticotropin releasing hormone receptor 1): involved in, IMP PMID:11784785
- Mir222 (microRNA 222): involved in, IDA PMID:25484256
- Ucn (urocortin): involved in, IDA PMID:11784785
- Fpr2 (formyl peptide receptor 2): acts upstream of or within, IMP (occurs in brain) PMID:30511586
- Esr2 (estrogen receptor 2): involved in, IDA PMID:15126114; IEA
- Braf (B-Raf proto-oncogene, serine/threonine kinase): acts upstream of or within, ISO | involved in, IMP PMID:18194435
- Prdx2 (peroxiredoxin 2): involved in, IMP PMID:17663478
- Npm1 (nucleophosmin 1): involved in, IMP PMID:19123973
- Ube2v2 (ubiquitin conjugating enzyme E2 V2): involved in, IMP PMID:12750002
- Tyro3 (TYRO3 protein tyrosine kinase): acts upstream of or within, ISO | involved in, ISS
- Mir212 (microRNA 212): acts upstream of, ISO
- Ilk (integrin-linked kinase): involved in, IMP PMID:12629168
- Kdr (kinase insert domain receptor): involved in, IMP PMID:15780476; IEA; ISO
- Grina (glutamate ionotropic receptor NMDA type subunit associated protein 1): involved in, IBA
- F2r (coagulation factor II (thrombin) receptor): involved in, IMP PMID:11919511
- Ngfr (nerve growth factor receptor): involved in, IMP PMID:11438587
- Amigo2 (adhesion molecule with Ig like domain 2): involved in, IMP PMID:12843293
- Rad21 (RAD21 cohesin complex component): involved in, IMP PMID:33741460
- Epor (erythropoietin receptor): involved in, IMP PMID:12451129; IMP PMID:18711747
- Mtnr1b (melatonin receptor 1B): involved in, IDA PMID:14962062
- Smo (smoothened, frizzled class receptor): involved in, IMP PMID:20848190
- Fbxo7 (F-box protein 7): acts upstream of, IMP (occurs in dopaminergic neuron) PMID:26310625
- Gbe1 (1,4-alpha-glucan branching enzyme 1): involved in, IMP PMID:23607684
- Hsp90ab1 (heat shock protein 90 alpha family class B member 1): involved in, IMP PMID:18443201

Genes annotated directly: involved in, ISO (21):
Mt1a, Nfatc4, Cited1, Unc5b, Rnu12, Foxb1, Hspg2, Ccl2, Mir15b, LOC120094536, Kdm2b, Six4, Il6st, Vegfb, Tmbim4, Nfix, Slc1a1, Adam8, Ndnf, Vegfa, Clcf1

Genes annotated directly: involved in, IEA; ISO (20):
- Pink1 (PTEN induced kinase 1)
- Isl1 (ISL LIM homeobox 1)
- Pla2g3 (phospholipase A2, group III)
- Gprasp3 (G protein-coupled receptor associated sorting protein family member 3)
- Nrp1 (neuropilin 1)
- Bok (BCL2 family apoptosis regulator BOK)
- Kif14 (kinesin family member 14)
- Wfs1 (wolframin ER transmembrane glycoprotein)
- Snx6 (sorting nexin 6)
- Plxnd1 (plexin D1)
- Chl1 (cell adhesion molecule L1-like)
- Nppc (natriuretic peptide C)
- En2 (engrailed homeobox 2)
- Sod2 (superoxide dismutase 2)
- Six1 (SIX homeobox 1)
- Il27ra (interleukin 27 receptor subunit alpha)
- Sema3e (semaphorin 3E)
- Nrbp2 (nuclear receptor binding protein 2)
- Fgf20 (fibroblast growth factor 20)
- En1 (engrailed homeobox 1)

Genes annotated directly: acts upstream of or within, ISO (69):
Set, Hras, Slc25a27, Epha4, Alkbh1, Bcl2, Fgf8, Tfap2b, Xrcc4, Mdga2, Gfral, Dlx1, Tfap2d, Msh2, Tfap2a, Aars1, Lig4, Ucp2, Thap11, Itsn1, Ccnd1, Rhoa, Lonrf2, Cblc, Stambp,
Agt, Pik3ca, Coro1a, Stxbp1, Birc5, Tgfb3, Kras, Cln3, Erbb3, Rock1, Oxr1, Mfsd8, Dnajc5, Cd2ap, Nes, Axl, Angpt1, Grin1, Setsip, Bbs10, Hdgf, Mecp2, Hif1a, Syngap1, Ctnnb1,
Lgmn, Nr4a3, Bax, Sct, Cebpb, Barhl1, Xrcc2, Gba1, Tp73, Bcl2l1, Sncb, Draxin, Atp7a, Grik2, Hipk2, Nefl, Ambra1, Cacna1a, Jun

Genes annotated directly: involved in, ISS; ISO (6):
- Grn (granulin precursor)
- Stat3 (signal transducer and activator of transcription 3)
- Fzd9 (frizzled class receptor 9)
- Park7 (Parkinsonism associated deglycase)
- Ptprz1 (protein tyrosine phosphatase, receptor type Z1)
- Tox3 (TOX high mobility group box family member 3)

Genes annotated directly: involved in, ISS; IEA; ISO (4):
Mag, Mdk, Mt3, Prkci

Further genes annotated to more specific terms (19):
- AABR07001519.1
- Akt1 (AKT serine/threonine kinase 1)
- Atf4 (activating transcription factor 4)
- Bag1 (BAG cochaperone 1)
- Cpe (carboxypeptidase E)
- Cx3cl1 (C-X3-C motif chemokine ligand 1)
- Cx3cr1 (C-X3-C motif chemokine receptor 1)
- Fgf2 (fibroblast growth factor 2)
- Fzd1 (frizzled class receptor 1)
- Hyou1 (hypoxia up-regulated 1)
- Lcn2 (lipocalin 2)
- Map2k4 (mitogen activated protein kinase kinase 4)
- Map3k12 (mitogen activated protein kinase kinase kinase 12)
- Nono (non-POU domain containing, octamer-binding)
- Ptger2 (prostaglandin E receptor 2)
- Pycr1 (pyrroline-5-carboxylate reductase 1)
- Vps54 (VPS54 subunit of GARP complex)
- Wnt1 (Wnt family member 1)
- Zpr1 (ZPR1 zinc finger)
